Organism: Homo sapiens
Source: Probes & Drugs

Targets (10):
- CYP1A2 (cytochrome P450 family 1 subfamily A member 2): biochemical pActivity 5.65
- CYP2C19 (cytochrome P450 family 2 subfamily C member 19): biochemical pActivity 5.3
- CYP2C9 (cytochrome P450 family 2 subfamily C member 9): biochemical pActivity 4.95
- CYP3A4 (cytochrome P450 family 3 subfamily A member 4): biochemical pActivity 4.75
- FBXO3 (F-box protein 3): biochemical pActivity 4.7
- FFP: biochemical pActivity 4.1
- NPC1 (NPC intracellular cholesterol transporter 1): biochemical pActivity 5.45
- RAB9A (RAB9A, member RAS oncogene family): biochemical pActivity 5.45
- RORC (RAR related orphan receptor C): biochemical pActivity 5.2
- SMN1 (survival of motor neuron 1, telomeric): biochemical pActivity 5.5

Compound: WAY-312084
